GO term: K48-linked polyubiquitin modification-dependent protein binding
Species: Aspergillus nidulans FGSC A4
Database: Gene Ontology annotations
Description: Binding to a protein upon poly-ubiquitination formed by linkages between lysine residues at position 48 in the target protein.
Identifier: GO:0036435
Parent terms: is a polyubiquitin modification-dependent protein binding
Aspect: molecular function
Evidence codes: IEA electronic annotation

Genes annotated directly (2):
- ANIA_05451 (ubiquitin domain-containing protein DSK2): enables, IEA
- npl4 (nuclear protein localization protein 4): enables, IEA
